# Silicosis

Organism: Homo sapiens
Source: miEAA, HMDD precursor

microRNAs (2):
hsa-mir-181c, hsa-mir-29a
